GO term: telomeric repeat DNA binding
Species: Candida dubliniensis CD36
Database: Gene Ontology annotations
Description: Any molecular function by which a gene product interacts selectively and non-covalently with a telomeric DNA repeat sequence.
Identifier: GO:0042162
Synonyms: telomeric repeat binding
Parent terms: is a sequence-specific DNA binding
Child terms with annotated genes: double-stranded telomeric DNA binding (1); single-stranded telomeric DNA binding (2)
Aspect: molecular function
Evidence codes: IEA electronic annotation

Genes annotated directly (1):
- CAS1 (ATP-dependent DNA helicase): enables, IEA

Further genes annotated to more specific terms (3):
TBF1, TEN1, SBP1
